collagen metabolic process
Xenopus tropicalis, Gene Ontology annotations

The chemical reactions and pathways involving collagen, any of a group of fibrous proteins of very high tensile strength that form the main component of connective tissue in animals. Collagen is highly enriched in glycine (some regions are 33% glycine) and proline, occurring predominantly as 3-hydroxyproline (about 20%).

Identifier: GO:0032963
Synonyms: collagen metabolism
Parent terms: is a metabolic process
Child terms with annotated genes: collagen catabolic process (29)
Aspect: biological process
Evidence codes: IBA biological aspect of ancestor; IEA electronic annotation

Genes annotated directly: acts upstream of or within, IEA | involved in, IBA (7):
LOC105945914 LOC101734646 LOC101733740 LOC101734514 p3h2 p3h1 p3h3

Further genes annotated to more specific terms (29):
LOC100489735, LOC100489842, LOC100491214, LOC100491547, LOC100493912, LOC101731804, LOC116408605, LOC116408899, mmp1, mmp11, mmp13, mmp13l, mmp14, mmp15, mmp16, mmp17, mmp19, mmp19l, mmp2, mmp20, mmp21, mmp21l, mmp23b, mmp24, mmp25,
mmp28, mmp3, mmp7, mmp9
